Organism: Caenorhabditis elegans
Source: WormEnrichr library GO Biological Process AutoRIF
Set type: genes linked to the term through PubMed papers that mention both

Genes (28):
- age-1 (Phosphatidylinositol 3-kinase age-1)
- ama-1 (DNA-directed RNA polymerase II subunit RPB1)
- baf-1 (Barrier-to-autointegration factor 1)
- chk-1 (Serine/threonine-protein kinase chk-1)
- csb-1 (DNA repair and recombination protein RAD54-like)
- daf-16 (Forkhead box protein O)
- daf-2 (Insulin-like receptor subunit beta;Protein kinase domain-containing protein;receptor protein-tyrosine kinase)
- egl-1 (Programmed cell death activator egl-1)
- emr-1 (Emerin homolog 1)
- hsp-16.2 (Heat shock protein hsp-16.2;SHSP domain-containing protein)
- K07C5.2 (NADP-dependent oxidoreductase domain-containing protein)
- lem-2 (LEM protein 2)
- lem-3 (Ankyrin repeat and LEM domain-containing protein 1 homolog)
- lig-4 (DNA ligase IV)
- lite-1 (High-energy light unresponsive protein 1)
- mev-1 (Succinate dehydrogenase cytochrome b560 subunit, mitochondrial)
- mpk-1 (Mitogen-activated protein kinase mpk-1)
- rad-23 (UV excision repair protein RAD23)
- rad-8 (Reticulon-4-interacting protein 1, mitochondrial)
- rsp-5 (putative splicing factor, arginine/serine-rich 5)
- sek-1 (Dual specificity mitogen-activated protein kinase kinase sek-1)
- sir-2.1 (NAD-dependent protein deacetylase sir-2.1)
- sod-3 (Superoxide dismutase)
- tax-2 (Cyclic nucleotide-binding domain-containing protein)
- wrn-1 (ATP-dependent helicase wrn-1)
- wwp-1 (E3 ubiquitin-protein ligase wwp-1)
- xpa-1 (XPA C-terminal domain-containing protein)
- Y94H6A.7 (Low molecular weight phosphotyrosine protein phosphatase)

Gene set: response to UV (GO:0009411)
